brachydactyly type B2
Xenopus laevis, Alliance of Genome Resources disease annotations

A brachydactyly characterized by hypoplasia/aplasia of distal phalanges, distal symphalangism, fusion of carpal/tarsal bones, and partial cutaneous syndactyly that has material basis in mutations in the NOG gene on chromosome 17q22.

Identifier: DOID:0110975
Synonyms: BDB2
Parent terms: is a brachydactyly; is a genetic disease
Evidence codes: IEA electronic annotation

Associated genes (2):
- nog.S (noggin S homeolog): implicated via orthology, IEA based on NOG (Hsa)
- nog.L (noggin L homeolog): implicated via orthology, IEA based on NOG (Hsa)
